# regulation of mRNA processing

Organism: Dictyostelium discoideum
Source: Gene Ontology annotations
Aspect: biological process
Evidence codes: IBA biological aspect of ancestor

Any process that modulates the frequency, rate or extent of mRNA processing, those processes involved in the conversion of a primary mRNA transcript into a mature mRNA prior to its translation into polypeptide.

Genes annotated directly (1):
- sky1 (SRPK family protein kinase): involved in, IBA

Further genes annotated to more specific terms (4):
- DDB_G0270128 (hypothetical protein)
- DDB_G0292766 (hypothetical protein)
- DDB_G0293924 (hypothetical protein)
- srrm1 (serine/arginine repetitive matrix-like protein)

Identifier: GO:0050684
Parent terms: is a regulation of mRNA metabolic process
Regulates: regulates mRNA processing
Child terms with annotated genes: regulation of mRNA splicing, via spliceosome (4)
